# Autosomal dominant hyper-IgE syndrome ORPHA:2314

Organism: Homo sapiens
Source: Enrichr library Orphanet Augmented 2021
Set type: genes associated with a disease
Resource: http://www.orphadata.org/

Genes (101):
- CSF2RB (colony stimulating factor 2 receptor subunit beta)
- GIMAP6 (GTPase, IMAP family member 6)
- ETV6 (ETS variant transcription factor 6)
- PIK3IP1 (phosphoinositide-3-kinase interacting protein 1)
- GIMAP7 (GTPase, IMAP family member 7)
- APOL3 (apolipoprotein L3)
- JAML (junction adhesion molecule like)
- SUSD6 (sushi domain containing 6)
- TAPBP (TAP binding protein)
- APOL1 (apolipoprotein L1)
- CD82 (CD82 molecule)
- TNFAIP2 (TNF alpha induced protein 2)
- ZFP36 (ZFP36 zinc finger CCCH-type)
- CIMAP1B (ciliary microtubule associated protein 1B)
- C1RL (complement C1r subcomponent like)
- BTN3A3 (butyrophilin subfamily 3 member A3)
- TNFRSF14 (TNF receptor superfamily member 14)
- ZNFX1 (zinc finger NFX1-type containing 1)
- STAT1 (signal transducer and activator of transcription 1)
- PSMB8 (proteasome 20S subunit beta 8)
- IRF1 (interferon regulatory factor 1)
- CFLAR (CASP8 and FADD like apoptosis regulator)
- GBP1 (guanylate binding protein 1)
- ERAP1 (endoplasmic reticulum aminopeptidase 1)
- LGALS9 (galectin 9)
- DDX60 (DExD/H-box helicase 60)
- TMBIM1 (transmembrane BAX inhibitor motif containing 1)
- APOL2 (apolipoprotein L2)
- RNF213 (ring finger protein 213)
- GIMAP4 (GTPase, IMAP family member 4)
- MX1 (MX dynamin like GTPase 1)
- NOD2 (nucleotide binding oligomerization domain containing 2)
- PARP14 (poly(ADP-ribose) polymerase family member 14)
- APOL6 (apolipoprotein L6)
- TNFAIP3 (TNF alpha induced protein 3)
- STAT5B (signal transducer and activator of transcription 5B)
- ICAM1 (intercellular adhesion molecule 1)
- IL4R (interleukin 4 receptor)
- TAP1 (transporter 1, ATP binding cassette subfamily B member)
- CASP4 (caspase 4)
- MAP3K8 (mitogen-activated protein kinase kinase kinase 8)
- GBP5 (guanylate binding protein 5)
- NFKBIA (NFKB inhibitor alpha)
- PTGES3P1 (prostaglandin E synthase 3 pseudogene 1)
- VSIR (V-set immunoregulatory receptor)
- SP110 (SP110 nuclear body protein)
- SELP (selectin P)
- CD2 (CD2 molecule)
- CD14 (CD14 molecule)
- EPSTI1 (epithelial stromal interaction 1)
- PLAAT4 (phospholipase A and acyltransferase 4)
- LITAF (lipopolysaccharide induced TNF factor)
- IL18RAP (interleukin 18 receptor accessory protein)
- IL32 (interleukin 32)
- DHX58 (DExH-box helicase 58)
- LRP10 (LDL receptor related protein 10)
- GIMAP5 (GTPase, IMAP family member 5)
- CD74 (CD74 molecule)
- NFKBIZ (NFKB inhibitor zeta)
- MOB3C (MOB kinase activator 3C)
- BTN3A1 (butyrophilin subfamily 3 member A1)
- FYB1 (FYN binding protein 1)
- IFNGR1 (interferon gamma receptor 1)
- CARD16 (caspase recruitment domain family member 16)
- SAMD9L (sterile alpha motif domain containing 9 like)
- STAT3 (signal transducer and activator of transcription 3)
- SQOR (sulfide quinone oxidoreductase)
- STAT5A (signal transducer and activator of transcription 5A)
- IL1R1 (interleukin 1 receptor type 1)
- TAPBPL (TAP binding protein like)
- BIRC3 (baculoviral IAP repeat containing 3)
- MVP (major vault protein)
- GBP2 (guanylate binding protein 2)
- BCL3 (BCL3 transcription coactivator)
- DTX3L (deltex E3 ubiquitin ligase 3L)
- TYMP (thymidine phosphorylase)
- RIPK3 (receptor interacting serine/threonine kinase 3)
- CASP1 (caspase 1)
- PARP9 (poly(ADP-ribose) polymerase family member 9)
- TNFSF10 (TNF superfamily member 10)
- PSMB9 (proteasome 20S subunit beta 9)
- TLR1 (toll like receptor 1)
- GIMAP8 (GTPase, IMAP family member 8)
- SOCS3 (suppressor of cytokine signaling 3)
- LSP1 (lymphocyte specific protein 1)
- TRANK1 (tetratricopeptide repeat and ankyrin repeat containing 1)
- PARP12 (poly(ADP-ribose) polymerase family member 12)
- ITGB2 (integrin subunit beta 2)
- TRIM22 (tripartite motif containing 22)
- IRF9 (interferon regulatory factor 9)
- VNN2 (vanin 2)
- JAK1 (Janus kinase 1)
- NLRC5 (NLR family CARD domain containing 5)
- GBP3 (guanylate binding protein 3)
- IRF2 (interferon regulatory factor 2)
- STX11 (syntaxin 11)
- TNFRSF1B (TNF receptor superfamily member 1B)
- CTSS (cathepsin S)
- UBA7 (ubiquitin like modifier activating enzyme 7)
- B2M (beta-2-microglobulin)
- STAT2 (signal transducer and activator of transcription 2)
